KIR2DL1 (Homo sapiens): relations recorded in curated interaction databases

KIR2DL1 interacts with FAM114A1 (BioGRID) [PMID 33961781]; FAM114A2 (BioGRID) [PMID 33961781]; FAM131B (BioGRID) [PMID 33961781]; FLVCR1 (BioGRID) [PMID 33961781]; GOSR1 (BioGRID) [PMID 33961781]; HLA-B (IntAct) [PMID 28546555]; HLA-C (BIND/IntAct/BioGRID/HPRD) [PMID 9768753, 10429675, 11163076, 11323700, 12454284, 12853576 and 3 more]; KIR2DL2 (BioGRID) [PMID 33961781]; KIR2DS3 (BioGRID) [PMID 33961781]; KIR3DL1 (BioGRID) [PMID 33961781]; KIR3DP1 (BioGRID) [PMID 33961781]; LILRB1 (IntAct) [PMID 12853576]; LILRB2 (IntAct) [PMID 12853576]; LSR (BioGRID) [PMID 33961781]; MLF1 (BioGRID) [PMID 33961781]; MYADM (BioGRID) [PMID 33961781]; PHLDB3 (BioGRID) [PMID 33961781]; PIK3R1 (IntAct) [PMID 9751747]; PKP2 (BioGRID) [PMID 33961781]; PLCH1 (BioGRID) [PMID 33961781]; PTPN11 (IntAct) [PMID 9751747]; PTPN6 (IntAct) [PMID 8691146]; PTPRD (BioGRID) [PMID 33961781]; RELT (BioGRID) [PMID 33961781]; RHBDF2 (BioGRID) [PMID 33961781].
KIR2DL1 interacts with SLC27A4 (BioGRID) [PMID 33961781]; SLC4A7 (BioGRID) [PMID 33961781]; SORBS3 (IntAct) [PMID 18662323]; ST3GAL3 (BioGRID) [PMID 33961781]; STEAP3 (BioGRID) [PMID 33961781]; STX10 (BioGRID) [PMID 33961781]; STX6 (BioGRID) [PMID 33961781]; UBE4A (BioGRID) [PMID 33961781]; VAMP3 (BioGRID) [PMID 33961781]; VANGL1 (BioGRID) [PMID 33961781].